normal protein level during glucose starvation
Schizosaccharomyces pombe, PomBase single-locus phenotype annotations

A cell phenotype in which the amount of protein measured in a cell that is subject to glucose starvation is normal (i.e. indistinguishable from wild type). Total protein or a specific protein may be affected.

Identifier: FYPO:0006948
Synonyms: normal cellular protein level during glucose starvation; normal protein level during glucose depletion; normal protein level during glucose deprivation
Parent terms: is a normal protein level

Genes whose perturbation gives this phenotype (2):
- php4 (CCAAT-binding factor complex repressor Php4): php4delta (deletion, Western blot assay) PMID:34086083
- cwh43 (glycosylceramide biosynthesis protein): cwh43-G803R (amino_acid_mutation, Not assayed or wild type, Western blot assay) PMID:30072439
